# MUC5B-AS1

Organism: Homo sapiens
Source: Enrichr library lncHUB lncRNA Co-Expression
Set type: genes whose expression correlates most with the named gene across public RNA-seq samples
Resource: https://amp.pharm.mssm.edu/lnchub/

Genes (100):
- SPACA4 (sperm acrosome associated 4)
- MUC13 (mucin 13, cell surface associated)
- SLC35C1 (solute carrier family 35 member C1)
- LRP5 (LDL receptor related protein 5)
- CLINT1 (clathrin interactor 1)
- GALNT5 (polypeptide N-acetylgalactosaminyltransferase 5)
- CAPN5 (calpain 5)
- KCNK1 (potassium two pore domain channel subfamily K member 1)
- TOR4A (torsin family 4 member A)
- SFTA2 (surfactant associated 2)
- MUC5AC (mucin 5AC, oligomeric mucus/gel-forming)
- AGR2 (anterior gradient 2, protein disulphide isomerase family member)
- GFPT1 (glutamine--fructose-6-phosphate transaminase 1)
- B3GNT3 (UDP-GlcNAc:betaGal beta-1,3-N-acetylglucosaminyltransferase 3)
- GPRC5A (G protein-coupled receptor class C group 5 member A)
- PLEKHS1 (pleckstrin homology domain containing S1)
- PCDH1 (protocadherin 1)
- INAVA (innate immunity activator)
- CTSE (cathepsin E)
- SDR16C5 (short chain dehydrogenase/reductase family 16C member 5)
- SEC24A (SEC24 homolog A, COPII component)
- PGCKA1 (PDCD10 and GCKIII kinases associated 1)
- MTUS1 (microtubule associated scaffold protein 1)
- TESC (tescalcin)
- GCNT3 (glucosaminyl (N-acetyl) transferase 3, mucin type)
- TFF3 (trefoil factor 3)
- BCL2L15 (BCL2 like 15)
- RTEL1-TNFRSF6B (RTEL1-TNFRSF6B readthrough (NMD candidate))
- TACC2 (transforming acidic coiled-coil containing protein 2)
- ARHGAP26 (Rho GTPase activating protein 26)
- MUC4 (mucin 4, cell surface associated)
- SACK1E (scaffolding CK1 anchoring protein E)
- FAM120A (family with sequence similarity 120 member A)
- PLA2G10 (phospholipase A2 group X)
- TMEM63A (transmembrane protein 63A)
- MUC5B (mucin 5B, oligomeric mucus/gel-forming)
- TSPAN8 (tetraspanin 8)
- ST6GALNAC1 (ST6 N-acetylgalactosaminide alpha-2,6-sialyltransferase 1)
- LRP10 (LDL receptor related protein 10)
- SEC24D (SEC24 homolog D, COPII component)
- TNFRSF11A (TNF receptor superfamily member 11a)
- TEP1 (telomerase associated protein 1)
- CREB3L1 (cAMP responsive element binding protein 3 like 1)
- TMEM62 (transmembrane protein 62)
- ATP8B1 (ATPase phospholipid transporting 8B1)
- POC1B-GALNT4 (POC1B-GALNT4 readthrough)
- MUC3A (mucin 3A, cell surface associated)
- MISP (mitotic spindle positioning)
- FA2H (fatty acid 2-hydroxylase)
- FUT2 (fucosyltransferase 2 (H blood group))
- SGPP2 (sphingosine-1-phosphate phosphatase 2)
- GALNT3 (polypeptide N-acetylgalactosaminyltransferase 3)
- SLC6A14 (solute carrier family 6 member 14)
- MYO5C (myosin VC)
- IDE (insulin degrading enzyme)
- SCGB3A1 (secretoglobin family 3A member 1)
- PLS1 (plastin 1)
- PLPP2 (phospholipid phosphatase 2)
- BAIAP2L2 (BAR/IMD domain containing adaptor protein 2 like 2)
- SMIM33 (small integral membrane protein 33)
- AQP5 (aquaporin 5)
- CD2AP (CD2 associated protein)
- TC2N (tandem C2 domains, nuclear)
- TJP3 (tight junction protein 3)
- AHCYL2 (adenosylhomocysteinase like 2)
- ACBD3 (acyl-CoA binding domain containing 3)
- TMC5 (transmembrane channel like 5)
- ABHD17C (abhydrolase domain containing 17C, depalmitoylase)
- FUT3 (fucosyltransferase 3 (Lewis blood group))
- ATP2C2 (ATPase secretory pathway Ca2+ transporting 2)
- LLGL2 (LLGL scribble cell polarity complex component 2)
- ITPR3 (inositol 1,4,5-trisphosphate receptor type 3)
- EHF (ETS homologous factor)
- CEACAM6 (CEA cell adhesion molecule 6)
- BPIFB2 (BPI fold containing family B member 2)
- SHROOM3 (shroom family member 3)
- BPIFB1 (BPI fold containing family B member 1)
- LIPH (lipase H)
- FUT5 (fucosyltransferase 5)
- TNFRSF10A (TNF receptor superfamily member 10a)
- C9orf152 (chromosome 9 open reading frame 152)
- SEL1L3 (SEL1L family member 3)
- ARHGEF16 (Rho guanine nucleotide exchange factor 16)
- MST1R (macrophage stimulating 1 receptor)
- MUC1 (mucin 1, cell surface associated)
- CATSPERB (catsper channel auxiliary subunit beta)
- QSOX1 (quiescin sulfhydryl oxidase 1)
- MANSC1 (MANSC domain containing 1)
- GORASP2 (golgi reassembly stacking protein 2)
- LCN2 (lipocalin 2)
- GALNT12 (polypeptide N-acetylgalactosaminyltransferase 12)
- TOX3 (TOX high mobility group box family member 3)
- TCF7L2 (transcription factor 7 like 2)
- MCU (mitochondrial calcium uniporter)
- GMDS (GDP-mannose 4,6-dehydratase)
- CAPN9 (calpain 9)
- GALNT4 (polypeptide N-acetylgalactosaminyltransferase 4)
- TMEM92 (transmembrane protein 92)
- CD55 (CD55 molecule (Cromer blood group))
- B3GNT6 (UDP-GlcNAc:betaGal beta-1,3-N-acetylglucosaminyltransferase 6)
